# hsa-miR-4800-3p

Organism: Homo sapiens
Source: Harmonizome dataset TargetScan Predicted Nonconserved microRNA Targets
Set type: microRNA
Association: target gene-microRNA associations predicted using nonconserved miRNA seed sequences
Measurement: association by computational motif search

Genes (38):
- STK32A (serine/threonine kinase 32A)
- TRPM8 (transient receptor potential cation channel subfamily M member 8)
- PLAA (phospholipase A2 activating protein)
- PASK (PAS domain containing serine/threonine kinase)
- SLC24A3 (solute carrier family 24 member 3)
- RGS3 (regulator of G protein signaling 3)
- BICRAL (BICRA like chromatin remodeling complex associated protein)
- ZNF860 (zinc finger protein 860)
- ARHGEF10 (Rho guanine nucleotide exchange factor 10)
- TOM1L2 (target of myb1 like 2 membrane trafficking protein)
- LMAN2 (lectin, mannose binding 2)
- SEMA3E (semaphorin 3E)
- ALDH1A3 (aldehyde dehydrogenase 1 family member A3)
- VCAN (versican)
- LLPH (LLP homolog, long-term synaptic facilitation factor)
- TULP4 (TUB like protein 4)
- MBL2 (mannose binding lectin 2)
- ATXN2 (ataxin 2)
- MPZL2 (myelin protein zero like 2)
- STEEP1 (STING1 ER exit protein 1)
- UBE2R2 (ubiquitin conjugating enzyme E2 R2)
- ITM2B (integral membrane protein 2B)
- P2RY14 (purinergic receptor P2Y14)
- VIPR2 (vasoactive intestinal peptide receptor 2)
- MAK16 (MAK16 homolog)
- STAT6 (signal transducer and activator of transcription 6)
- SEC61A2 (SEC61 translocon subunit alpha 2)
- MATK (megakaryocyte-associated tyrosine kinase)
- IRS2 (insulin receptor substrate 2)
- GDAP1L1 (ganglioside induced differentiation associated protein 1 like 1)
- CAT (catalase)
- DHX32 (DEAH-box helicase 32 (putative))
- SLC9A6 (solute carrier family 9 member A6)
- USP6NL (USP6 N-terminal like)
- DNMT3B (DNA methyltransferase 3 beta)
- DPF3 (double PHD fingers 3)
- PLAT (plasminogen activator, tissue type)
- PRKCA (protein kinase C alpha)

Link: http://www.targetscan.org/cgi-bin/targetscan/vert_70/targetscan.cgi?mirg=hsa-miR-4800-3p
